Organism: Danio rerio
Source: Gene Ontology annotations
Aspect: biological process
Evidence codes: ISS sequence or structural similarity

Genes annotated directly (1):
- coro1ca (coronin 1Ca): involved in, ISS

GO term: endosome membrane tubulation
A membrane tubulation process occurring in an endosome membrane.
Identifier: GO:0097750
Synonyms: endosomal membrane tubulation
Parent terms: is a endosome organization; is a membrane tubulation
